Gene list: neutral amino acid transmembrane transporter activity (GO:0015175)
Species: Danio rerio
Database: FishEnrichr library GO Molecular Function 2018
Set type: genes annotated to a Gene Ontology molecular function

Genes (19):
slc15a1b, slc25a38a, slc25a38b, slc38a3a, slc38a3b, slc38a5a, slc38a5b, slc38a7, slc43a1a, slc43a1b, slc43a2a, slc43a2b, slc6a18, slc6a19a.1, slc6a19b, slc6a9, slc7a10a, slc7a10b, slc7a8b
